dADP catabolic process
Canis lupus familiaris, Gene Ontology annotations

The chemical reactions and pathways resulting in the breakdown of dADP, deoxyadenosine diphosphate (2'-deoxyadenosine 5'-diphosphate).

Identifier: GO:0046057
Synonyms: dADP breakdown; dADP catabolism; dADP degradation
Parent terms: is a purine deoxyribonucleotide catabolic process; is a purine deoxyribonucleoside diphosphate catabolic process; is a deoxyribonucleoside diphosphate catabolic process; is a dADP metabolic process
Aspect: biological process
Evidence codes: IEA electronic annotation

Genes annotated directly (1):
- NUDT18 (nudix hydrolase 18): involved in, IEA
